Cell type: Erythrocytes, Lung
Species: Mus musculus
Database: singleCellBase
Papers: Two waves of pro-inflammatory factors are released during the influenza A virus (IAV)- driven pulmonary immunopathogenesis
Tissue: Lung

Markers, PMID 32101596 (3):
- Hba-a1 (hemoglobin alpha, adult chain 1)
- Hba-a2 (hemoglobin alpha, adult chain 2)
- Hbb-bs (hemoglobin, beta adult s chain)
